Organism: Canis lupus familiaris
Source: Gene Ontology annotations
Aspect: biological process
Evidence codes: IBA biological aspect of ancestor; IEA electronic annotation

Genes annotated directly (2):
- GSK3A (glycogen synthase kinase 3 alpha): involved in, IEA
- DDAH1 (dimethylarginine dimethylaminohydrolase 1): involved in, IEA

Genes annotated directly: involved in, IBA; IEA (6):
ADM5, KLK1, ADM2, ADM, A0A8I3P5C4, KLK2

Further genes annotated to more specific terms (34):
ADRB2, AVPR1A, ACE2, PDE1C, REN, OXTR, EDN3, ANPEP, NPPB, EDN2, BMPR2, PRCP, AVP, F2R, EDNRB, GPR37L1, CPA3, NPPA, ENPEP, EDN1, AGT, AVPR1B, AVPR2, ADRB3, KCNK3,
SERPINF2, ADRA1A, ACE, F2RL1, CORIN, ATP6AP2, ADRB1, AGTR1, OR51E2

GO term: regulation of systemic arterial blood pressure
The process that modulates the force with which blood travels through the systemic arterial circulatory system. The process is controlled by a balance of processes that increase pressure and decrease pressure.
Identifier: GO:0003073
Parent terms: is a regulation of blood pressure
Child terms with annotated genes: nervous system process involved in regulation of systemic arterial blood pressure (2); regulation of systemic arterial blood pressure mediated by a chemical signal (24); renal system process involved in regulation of systemic arterial blood pressure (1); positive regulation of systemic arterial blood pressure (2); negative regulation of systemic arterial blood pressure (8); regulation of renin secretion into blood stream (4)
